Organism: Homo sapiens
Source: Rat Genome Database disease ontology annotations
Evidence codes: IAGP association of genotype and phenotype

Genes annotated directly (1):
- ATP11A (ATPase phospholipid transporting 11A): IAGP from ClinVar; IAGP from OMIM

Disease: autosomal dominant nonsyndromic deafness 84
An autosomal dominant nonsyndromic deafness characterized by bilateral, progressive sensorineural hearing loss with variable onset and audiogram shape that has material basis in heterozygous mutation in the ATP11A gene on chromosome 13q34.
Identifier: DOID:0070604
Synonyms: autosomal dominant deafness 84; DFNA84; HEARING LOSS, AUTOSOMAL DOMINANT 84
Parent terms: is a autosomal dominant nonsyndromic deafness
